transcobalamin II deficiency
Danio rerio, Alliance of Genome Resources disease annotations

A vitamin B12 deficiency that is characterized by a lack of vitamin B12 intestinal absorption resulting from a deficiency in the B12 transport protein TCII.

Identifier: DOID:0050818
Synonyms: TC II deficiency; TCN2 deficiency
Parent terms: is a vitamin B12 deficiency
Evidence codes: IEA electronic annotation

Associated genes (1):
- tcn2 (transcobalamin II): implicated via orthology, IEA based on TCN2 (Hsa)
